microRNA set: CYB5D1
Species: Homo sapiens
Database: miEAA, miRTarBase mature

microRNAs (36):
- hsa-miR-5197-5p
- hsa-miR-6736-3p
- hsa-miR-4680-5p
- hsa-miR-1285-5p
- hsa-miR-7158-3p
- hsa-miR-6821-3p
- hsa-miR-122-5p
- hsa-miR-378a-5p
- hsa-miR-106a-3p
- hsa-miR-3652
- hsa-miR-764
- hsa-miR-203b-3p
- hsa-miR-4430
- hsa-miR-130a-3p
- hsa-miR-3666
- hsa-miR-6787-3p
- hsa-miR-1301-3p
- hsa-miR-3145-3p
- hsa-miR-301a-3p
- hsa-miR-504-3p
- hsa-miR-6501-5p
- hsa-miR-4635
- hsa-miR-4295
- hsa-miR-301b-3p
- hsa-miR-599
- hsa-miR-4423-5p
- hsa-miR-454-3p
- hsa-miR-125a-3p
- hsa-miR-6790-3p
- hsa-miR-130b-3p
- hsa-miR-744-3p
- hsa-miR-496
- hsa-miR-3934-5p
- hsa-miR-6872-3p
- hsa-miR-183-5p
- hsa-miR-3135b
